Organism: Homo sapiens
Source: Harmonizome dataset HPO Gene-Disease Associations
Set type: phenotype
Association: gene-phenotype associations by mapping disease genes to disease phenotypes
Measurement: association by data aggregation

Genes (532):
A2ML1, AAAS, ABCA4, ABCC9, ABHD12, ABHD5, ACO2, ACOX1, ACTB, ACTC1, ACTG1, ACTN2, ACVR1, ACY1, ADA2, ADCY1, ADGRV1, ADK, AIFM1, ALG11, ALMS1, ANKH, ANOS1, AP1S2, ARHGEF6,
ARID1B, ARL2BP, ARL6, ASCL1, ATP1A2, ATP1A3, ATP6V0A4, ATP6V1B1, ATRX, BAG3, BAZ1B, BCAP31, BCOR, BCR, BCS1L, BEAN1, BEST1, BMP4, BRAF, BSND, BTD, BTRC, C4A, CA4, CACNA1A,
CALM1, CASK, CASQ2, CATSPER2, CCBE1, CCDC50, CD151, CDH23, CDHR1, CDK5RAP2, CERKL, CFAP418, CHCHD10, CHD7, CHSY1, CIB2, CISD2, CLCNKA, CLCNKB, CLIP2, CLPP, CLRN1, CNGA1, CNGB1, COA5,
COCH, COL11A1, COL11A2, COL2A1, COL3A1, COL4A3, COL4A5, COL4A6, COL9A1, COL9A2, COL9A3, COQ2, COQ6, COX10, COX14, COX15, COX20, COX6B1, CRB1, CRKL, CRX, CRYAB, CSPP1, CSRP3, CTLA4,
DCAF17, DCHS1, DDX11, DES, DHCR7, DHDDS, DIABLO, DIAPH1, DIAPH3, DLX5, DMD, DMP1, DNASE1L3, DNMT1, DOLK, DSG2, DSPP, DUSP6, DUX4, EBP, ECE1, EDN3, EDNRB, EFNB1, EFTUD2,
ELN, EPG5, EPOR, ERCC2, ERCC3, ERCC6, ERCC8, ESPN, ESRRB, EYA1, EYA4, EYS, FAM161A, FAM20C, FASTKD2, FAT4, FBN1, FBXW4, FEZF1, FGF10, FGF17, FGF3, FGF8, FGFR1, FGFR2,
FGFR3, FHL2, FKBP14, FKTN, FLNA, FLNB, FLRT3, FOXC1, FOXI1, FOXRED1, FRG1, FSCN2, FTO, GABRD, GALE, GATA2, GATA3, GATAD1, GCDH, GDF5, GDF6, GDNF, GFER, GJA1, GJB1,
GJB2, GJB3, GJB6, GJC2, GLA, GLI3, GLYCTK, GMPPA, GMPPB, GPSM2, GRHL2, GSDME, GTF2I, GTF2IRD1, GUCA1B, GUCY2D, HARS1, HARS2, HDAC4, HDAC8, HESX1, HGF, HLA-B, HLA-DPB1, HOXA1,
HOXA11, HOXA2, HS6ST1, HSD17B10, HSD17B4, IDH3B, IDUA, IGBP1, IGF1, IL10, IL12RB2, IL17RD, IL23R, ILDR1, IMPDH1, IMPG2, IRX5, JAK2, JUP, KAT6B, KCNA1, KCNAB2, KCNE1, KCNJ10, KCNQ1,
KDM6A, KIF7, KISS1R, KIZ, KLHL7, KMT2D, KRAS, L1CAM, LAMA4, LARS2, LDB3, LHFPL5, LHX3, LIMK1, LMX1B, LRAT, LRP2, LRP4, LRP5, MAK, MAN2B1, MAPK1, MARVELD2, MBTPS2, MED12,
MEFV, MEOX1, MERTK, MFN2, MGAT2, MIR96, MITF, MOGS, MPL, MPZ, MT-CO1, MT-CO2, MT-CO3, MT-ND1, MT-ND4, MT-ND5, MT-ND6, MT-TE, MT-TF, MT-TH, MT-TK, MT-TL1, MT-TP, MT-TQ, MT-TS1,
MT-TS2, MT-TW, MVK, MYBPC3, MYD88, MYH14, MYH6, MYH7, MYH9, MYO15A, MYO1A, MYO6, MYO7A, MYPN, NAGA, NDP, NDUFA1, NDUFA10, NDUFA11, NDUFA12, NDUFA2, NDUFA9, NDUFAF1, NDUFAF2, NDUFAF3,
NDUFAF4, NDUFAF5, NDUFAF6, NDUFB3, NDUFB9, NDUFS1, NDUFS2, NDUFS3, NDUFS4, NDUFS6, NDUFS7, NDUFS8, NDUFV1, NDUFV2, NEK2, NEU1, NEXN, NF2, NIPBL, NLRP12, NLRP3, NOD2, NOG, NR2E3, NR4A2,
NRAS, NRL, NRTN, NSMF, NUBPL, OFD1, OPA1, ORC1, OTOA, OTOF, OTOGL, OTX2, PAX1, PAX2, PAX3, PCARE, PCDH15, PCNT, PDE6A, PDE6B, PDE6G, PDGFB, PDK3, PDZD7, PET100,
PEX1, PEX10, PEX11B, PEX12, PEX13, PEX14, PEX16, PEX19, PEX2, PEX26, PEX3, PEX5, PEX6, PEX7, PGM3, PHOX2B, PHYH, PIGV, PIK3R1, PJVK, PLN, PMP22, PNPLA2, POLD1, POLG,
POMK, PORCN, POU3F4, PRCD, PRDM16, PRDM5, PROK2, PROKR2, PROM1, PRPF3, PRPF31, PRPF4, PRPF6, PRPF8, PRPH2, PRPS1, PRRT2, PRTN3, PSEN1, PSEN2, PTDSS1, PTH1R, PTPN11, PTPN22, PTPRQ,
RAB23, RAB40AL, RAD21, RAF1, RBM20, RBM8A, RBP3, RDH12, RDX, RET, RFC2, RGR, RHO, RIT1, RLBP1, RNASET2, ROBO3, ROM1, RP1, RP2, RP9, RPE65, RPGR, RPS6KA3, RYR2,
SAG, SALL1, SALL4, SBF2, SCN1A, SCN5A, SDHA, SEM1, SEMA3A, SEMA3E, SEMA4A, SERAC1, SETBP1, SGCD, SH2B3, SIX1, SIX5, SKI, SLC17A8, SLC19A2, SLC25A4, SLC26A4, SLC26A5, SLC29A3, SLC4A11,
SLC52A2, SLC52A3, SLC7A14, SMC1A, SMC3, SMCHD1, SMPX, SNAI2, SNAP29, SNRNP200, SOS1, SOST, SOX10, SOX2, SOX3, SPATA7, SPRY4, SPTLC1, STAT4, STRC, SUCLA2, SUMF1, SURF1, SYNE4, TACO1,
TACR3, TAFAZZIN, TBC1D24, TBL2, TBX22, TCAP, TECTA, TET2, TFAP2A, THPO, THRB, TIMM8A, TLR4, TMC1, TMPO, TMPRSS3, TNFRSF1A, TNNC1, TNNI3, TNNT2, TNXB, TOPORS, TP63, TPK1, TPM1,
TPRN, TRDN, TRIOBP, TRPV3, TRPV4, TSPEAR, TTC8, TTN, TUB, TULP1, TWIST1, TXNRD2, TYMP, TYR, UBR1, USH1C, USH1G, USH2A, VCL, VHL, VIPAS39, VPS13B, VPS33B, WDR11, WFS1,
WHRN, WNT10B, XPA, XPNPEP3, YAP1, ZNF469, ZNF513

Gene set: abnormality of the inner ear
An abnormality of the inner ear. (Human Phenotype Ontology, HP_0000359)
Link: http://compbio.charite.de/hpoweb/showterm?id=HP:0000359
